Organism: Sus scrofa
Source: Gene Ontology annotations
Aspect: biological process
Evidence codes: IEA electronic annotation

Genes annotated directly: involved in, IEA (12):
MFSD2A, PITPNM2, ATP9B, ABCG1, ABCA1, PITPNB, PITPNM1, ABCA3, LOC100621260, PCTPA, PITPNA, ABCA4

Further genes annotated to more specific terms (45):
- PLSCR5 (phospholipid scramblase family member 5)
- ANO4 (anoctamin 4)
- P2RX7 (purinergic receptor P2X 7)
- PLSCR3 (phospholipid scramblase 3)
- XKR7 (XK related 7)
- ABCB1 (ATP-binding cassette, sub-family B (MDR/TAP), member 1)
- LOC100625134 (phospholipid-transporting ATPase IB)
- XKR4 (XK related 4)
- CDC50A (cell division cycle 50 P4-ATPase accessory subunit A)
- PLSCR1 (phospholipid scramblase 1)
- ATP8B4 (ATPase phospholipid transporting 8B4 (putative))
- TMEM63B (transmembrane protein 63B)
- TRPC5 (transient receptor potential cation channel subfamily C member 5)
- CLPTM1L (CLPTM1 like)
- PLSCR4 (phospholipid scramblase 4)
- ATP11C (ATPase phospholipid transporting 11C)
- A0A5G2R6H6
- ABCA2 (ATP binding cassette subfamily A member 2)
- I3LV60
- ANO5 (anoctamin 5)
- RFT1 (RFT1 homolog)
- LOC100156421 (phospholipid-transporting ATPase FetA)
- ATP8A1 (ATPase phospholipid transporting 8A1)
- ATP8B2 (ATPase phospholipid transporting 8B2)
- ANO3 (anoctamin 3)
- ATG9A (autophagy related 9A)
- CDC50B (cell division cycle 50 P4-ATPase accessory subunit B)
- XKR6 (XK related 6)
- A0A287AE00
- ATP8B3 (ATPase phospholipid transporting 8B3)
- ATP9A (ATPase phospholipid transporting 9A)
- ABCA7 (ATP binding cassette subfamily A member 7)
- TMEM41B (transmembrane protein 41B)
- ATP10A (ATPase phospholipid transporting 10A (putative))
- ATG9B (autophagy related 9B)
- XKR8 (XK related 8)
- ATP10D (ATPase phospholipid transporting 10D (putative))
- ATP11A (ATPase phospholipid transporting 11A)
- ATP11B (ATPase phospholipid transporting 11B (putative))
- SERINC5 (serine incorporator 5)
- ATP10B (ATPase phospholipid transporting 10B (putative))
- ATP8B1 (ATPase phospholipid transporting 8B1)
- ABCC1 (ATP binding cassette subfamily C member 1)
- SLC66A2 (solute carrier family 66 member 2)
- LOC100523747 (phospholipid-transporting ATPase IB)

GO term: lipid translocation
The translocation, or flipping, of lipid molecules from one monolayer of a membrane bilayer to the opposite monolayer.
Identifier: GO:0034204
Synonyms: intramembrane lipid transfer
Parent terms: is a lipid transport; is a regulation of membrane lipid distribution
Child terms with annotated genes: glycolipid translocation (1); phospholipid translocation (46); sphingolipid translocation (5)
